SARS
Homo sapiens, miEAA, NPInter mature

microRNAs (6):
hsa-miR-2355-5p hsa-miR-29b-2-5p hsa-miR-3185 hsa-miR-4271 hsa-miR-4290 hsa-miR-433-3p
